Gene list: Oropharyngeal cancer adult
Species: Homo sapiens
Database: Enrichr library Rare Diseases AutoRIF ARCHS4 Predictions
Set type: genes associated with a disease
Resource: https://amp.pharm.mssm.edu/geneshot/

Genes (200):
ABCC1, ABCD1, ABTB2, ACOD1, ACP2, ADORA2A, AMPD3, ANAPC2, ANXA11, AP1B1, AP5Z1, APH1A, ARAP1, ARHGAP31, ARHGEF11, ARHGEF2, ATF5, ATP13A3, ATXN2L, B4GALT5, BAX, BCL3, BLTP2, C1QA, C1QC,
CARM1, CCAR2, CCDC71, CCR5, CCRL2, CD163, CD274, CD40, CD68, CEBPB, CH507-9B2.1, CHMP4B, CLCN7, CMTR1, CREG1, CTSA, CTSB, CTSD, CTSZ, DHX58, DNM2, DOT1L, DRAM1, DUSP5, EHBP1L1,
EHD1, EHD4, EIF4G1, ELF4, ELL, EMILIN2, EPOP, FBRS, FCGRT, FLII, FLVCR2, FTL, FURIN, GAA, GAK, GANAB, GM2A, GPR84, GRAMD1A, GRINA, GRN, HELZ2, HEXB, HIRA, HTT,
ICAM1, IER3, IL10RA, IL1RN, IL27, INF2, INSIG1, IRAK2, IRF5, ISY1-RAB43, KDM5C, KHNYN, LAMP1, LAP3, LGALS9, LGMN, LILRB2, LILRB4, MAFG, MAN2B1, MAPKAPK2, METRNL, MGAT1, MMP19, MMP9,
MOB3C, MOGS, MSC, MYO9B, N4BP1, NAGLU, NECTIN2, NFKB1, NFKB2, NFKBIE, NINJ1, NIPAL4, NOP9, NUCB1, OGFR, PACSIN2, PARP12, PFKFB3, PHRF1, PI4K2A, PI4K2B, PIK3R5, PILRA, PIM3, PLAUR,
PLEKHM2, PLEKHO2, PNPLA6, PPIF, PPP6R1, PSAP, PTPN1, RAB20, RAB35, RAB5C, RAB7B, RAPGEF1, RELB, REXO1, RIPK1, RNF19B, SBNO2, SDF4, SEC61A1, SEPTIN9, SH3BP1, SIGLEC1, SIRPA, SLAMF7, SLC15A3,
SLC2A6, SLC43A3, SMG5, SNX9, SOCS1, SOCS3, SPHK1, SPSB1, SQOR, SRC, STAT5A, STK40, SUPT6H, SZRD1, TAOK2, TAP1, TBC1D2B, TGOLN2, TICAM1, TJP2, TLN1, TMBIM1, TMEM127, TMEM63B, TNFAIP2,
TNFRSF14, TNFRSF1B, TNFSF9, TNIP1, TOM1, TRAF1, TRAPPC10, TRIM25, TRIP10, TSPAN33, TYMP, U2AF2, UNC93B1, UPF1, USF2, USP12, VAC14, VASP, WDR1, WDR81, XAB2, ZC3H12A, ZDHHC5, ZNF710, ZNRF2
